Organism: Mus musculus
Source: miEAA, GO Annotations indirect mature

microRNAs (1):
- mmu-miR-200c-3p

microRNA set: fibroblast growth factor receptor signaling pathway involved in neural plate anterior/posterior pattern formation (GO:0060825)
